Gene class: Elevated expression in thyroid cancer (cell line group)
Species: Homo sapiens
Database: Human Protein Atlas

Genes (247):
- ABCC8: (cancer enriched, 3.4 nTPM)
- ABI3BP: (cancer enhanced, 49.9 nTPM)
- ACTBL2: (cancer enhanced, 5.0 nTPM)
- ADAD1: (group enriched, 1.4 nTPM)
- ADAMTS5: (cancer enhanced, 4.9 nTPM)
- ADCYAP1 (adenylate cyclase activating polypeptide 1): (cancer enhanced, 10.7 nTPM)
- ADGRL4: (cancer enhanced, 15.1 nTPM)
- AMZ1: (cancer enhanced, 4.7 nTPM)
- ANKRD30B: (group enriched, 1.4 nTPM)
- APCDD1L: (cancer enhanced, 44.8 nTPM)
- ARL9: (cancer enhanced, 6.9 nTPM)
- ATP1A2: (cancer enhanced, 1.8 nTPM)
- ATXN3L: (cancer enhanced, 1.4 nTPM)
- BGN: (cancer enhanced, 165.4 nTPM)
- C10orf71 (chromosome 10 open reading frame 71): (group enriched, 1.5 nTPM)
- C12orf56: (cancer enhanced, 1.4 nTPM)
- C16orf89 (chromosome 16 open reading frame 89): (cancer enriched, 14.2 nTPM)
- C2: (group enriched, 5.1 nTPM)
- CA10: (cancer enhanced, 4.2 nTPM)
- CACNA2D2: (cancer enhanced, 13.2 nTPM)
- CACNG7: (group enriched, 10.6 nTPM)
- CALCA: (cancer enriched, 2800.5 nTPM)
- CALCB: (group enriched, 62.5 nTPM)
- CAMK1G (calcium/calmodulin dependent protein kinase IG): (group enriched, 2.3 nTPM)
- CASR: (cancer enriched, 7.0 nTPM)
- CCBE1: (group enriched, 19.4 nTPM)
- CCDC154: (cancer enhanced, 15.4 nTPM)
- CCN4 (cellular communication network factor 4): (group enriched, 12.5 nTPM)
- CD209: (cancer enhanced, 1.0 nTPM)
- CD300C: (group enriched, 1.5 nTPM)
- CD36: (cancer enhanced, 57.4 nTPM)
- CDH12: (cancer enhanced, 2.6 nTPM)
- CFHR1: (cancer enhanced, 7.0 nTPM)
- CFHR3: (cancer enhanced, 2.8 nTPM)
- CH25H: (group enriched, 1.0 nTPM)
- CHGB: (group enriched, 195.7 nTPM)
- CHRDL1: (cancer enhanced, 59.3 nTPM)
- CKMT2: (cancer enhanced, 7.2 nTPM)
- CLCNKA: (cancer enriched, 7.5 nTPM)
- CLNK: (cancer enhanced, 3.4 nTPM)
- CNIH3: (cancer enhanced, 18.4 nTPM)
- CNR1: (group enriched, 4.0 nTPM)
- CNTN6: (cancer enhanced, 1.9 nTPM)
- COL10A1: (cancer enhanced, 3.3 nTPM)
- COL14A1 (collagen type XIV alpha 1 chain): (group enriched, 18.0 nTPM)
- COL8A1: (cancer enhanced, 96.2 nTPM)
- COX7A1: (cancer enhanced, 28.2 nTPM)
- COX7B2: (cancer enhanced, 17.8 nTPM)
- CPE: (cancer enhanced, 400.8 nTPM)
- CRHR2: (cancer enriched, 5.5 nTPM)
- CRLF1: (cancer enhanced, 46.5 nTPM)
- CSN1S1: (cancer enriched, 12.7 nTPM)
- CSN3: (group enriched, 9.9 nTPM)
- CXCL13: (group enriched, 9.7 nTPM)
- CXCL6: (group enriched, 141.4 nTPM)
- CXorf49C: (cancer enhanced, 1.7 nTPM)
- CYTL1: (cancer enhanced, 41.4 nTPM)
- DCSTAMP: (cancer enhanced, 3.1 nTPM)
- DGCR6: (cancer enhanced, 13.0 nTPM)
- DGKI: (cancer enhanced, 9.5 nTPM)
- DIO1: (group enriched, 9.2 nTPM)
- DMRT3: (cancer enhanced, 1.3 nTPM)
- DPT: (cancer enhanced, 6.0 nTPM)
- ENSG00000255641: (cancer enhanced, 3.7 nTPM)
- ENSG00000260861: (cancer enhanced, 2.1 nTPM)
- ENSG00000282278: (cancer enhanced, 6.2 nTPM)
- ESM1: (cancer enhanced, 85.4 nTPM)
- FBLN7: (cancer enhanced, 17.4 nTPM)
- FGF5: (cancer enhanced, 19.3 nTPM)
- FMOD: (group enriched, 17.1 nTPM)
- FN1: (cancer enhanced, 4456.7 nTPM)
- FRG2: (group enriched, 5.3 nTPM)
- FUT9 (fucosyltransferase 9): (cancer enhanced, 2.8 nTPM)
- G0S2: (cancer enhanced, 435.6 nTPM)
- GABBR2: (cancer enhanced, 8.9 nTPM)
- GABRG3: (cancer enhanced, 3.1 nTPM)
- GABRR1: (group enriched, 12.8 nTPM)
- GALNT8: (cancer enhanced, 2.6 nTPM)
- GALR2: (cancer enhanced, 3.4 nTPM)
- GARIN2: (cancer enhanced, 1.5 nTPM)
- GCK: (cancer enhanced, 2.6 nTPM)
- GFRA4: (cancer enriched, 10.0 nTPM)
- GKN2: (group enriched, 4.3 nTPM)
- GNAT3: (group enriched, 5.5 nTPM)
- GPR119: (cancer enriched, 1.8 nTPM)
- GPR183: (cancer enhanced, 22.6 nTPM)
- GPR4: (group enriched, 4.1 nTPM)
- GPX3 (glutathione peroxidase 3): (cancer enhanced, 178.6 nTPM)
- GREM1: (cancer enhanced, 33.0 nTPM)
- GRIA3: (group enriched, 3.0 nTPM)
- GRP: (group enriched, 71.6 nTPM)
- H2AC18 (H2A clustered histone 18): (group enriched, 40.2 nTPM)
- HGFAC: (cancer enhanced, 1.1 nTPM)
- HHATL: (cancer enriched, 4.6 nTPM)
- HHIPL1: (cancer enhanced, 2.2 nTPM)
- HS3ST2: (group enriched, 1.9 nTPM)
- HSD11B1: (cancer enhanced, 12.2 nTPM)
- HSPB7 (heat shock protein family B (small) member 7): (cancer enhanced, 8.3 nTPM)
- HTR1F: (cancer enhanced, 1.8 nTPM)
- IAPP: (cancer enhanced, 1.6 nTPM)
- IDO1: (cancer enhanced, 15.4 nTPM)
- IGSF21: (cancer enhanced, 7.6 nTPM)
- IL33: (group enriched, 8.9 nTPM)
- INHBA: (cancer enhanced, 141.6 nTPM)
- INSC: (cancer enhanced, 3.4 nTPM)
- INSYN2A: (cancer enhanced, 1.1 nTPM)
- IRX6: (cancer enhanced, 5.1 nTPM)
- ISLR2: (group enriched, 16.4 nTPM)
- KCNAB1: (cancer enhanced, 5.0 nTPM)
- KCNK16: (cancer enriched, 10.8 nTPM)
- KCNK17: (cancer enhanced, 3.4 nTPM)
- KCNK3: (cancer enhanced, 10.3 nTPM)
- KCNK9 (potassium two pore domain channel subfamily K member 9): (cancer enhanced, 1.6 nTPM)
- KCNS1: (group enriched, 4.0 nTPM)
- KLHDC8A: (cancer enhanced, 10.1 nTPM)
- KLK11: (cancer enhanced, 43.0 nTPM)
- KLRC2: (cancer enhanced, 16.2 nTPM)
- KLRC3: (cancer enhanced, 5.6 nTPM)
- KLRC4: (cancer enhanced, 3.6 nTPM)
- KPRP: (cancer enriched, 19.3 nTPM)
- KRTAP20-4: (cancer enhanced, 1.2 nTPM)
- LBP: (group enriched, 2.9 nTPM)
- LCE1F: (group enriched, 1.3 nTPM)
- LCE2A: (cancer enriched, 20.7 nTPM)
- LCE3A: (cancer enriched, 1.3 nTPM)
- LCN1: (cancer enhanced, 1.6 nTPM)
- LHX1: (cancer enhanced, 2.5 nTPM)
- LRRC38 (leucine rich repeat containing 38): (cancer enhanced, 6.9 nTPM)
- LVRN: (cancer enhanced, 1.0 nTPM)
- MAGEA8: (cancer enhanced, 8.1 nTPM)
- MAGEC2: (cancer enhanced, 51.5 nTPM)
- MAGEC3: (cancer enhanced, 2.7 nTPM)
- MMP1: (cancer enhanced, 1579.6 nTPM)
- MMP13: (cancer enhanced, 26.5 nTPM)
- MTSS1: (cancer enhanced, 46.4 nTPM)
- MXRA5: (cancer enhanced, 42.4 nTPM)
- MYCT1: (cancer enhanced, 5.7 nTPM)
- NAA11: (cancer enhanced, 7.2 nTPM)
- NCKAP5: (cancer enhanced, 9.5 nTPM)
- NFKBIL1: (cancer enhanced, 4.6 nTPM)
- NKAIN2: (cancer enhanced, 7.1 nTPM)
- NKX2-1: (group enriched, 42.4 nTPM)
- NOTO: (cancer enriched, 2.2 nTPM)
- NRXN1: (cancer enhanced, 4.6 nTPM)
- NSG2: (group enriched, 79.3 nTPM)
- NTM: (cancer enhanced, 21.7 nTPM)
- NTRK3 (neurotrophic receptor tyrosine kinase 3): (cancer enhanced, 5.2 nTPM)
- OBP2A: (cancer enhanced, 2.7 nTPM)
- OPCML: (cancer enhanced, 1.3 nTPM)
- OR2W3: (cancer enhanced, 8.6 nTPM)
- OR51E1: (group enriched, 2.0 nTPM)
- OSCAR: (group enriched, 5.9 nTPM)
- OTOP3: (group enriched, 9.3 nTPM)
- OTOS: (cancer enriched, 12.8 nTPM)
- PAEP: (group enriched, 74.6 nTPM)
- PAGE2 (PAGE family member 2): (cancer enhanced, 75.6 nTPM)
- PAGE2B: (cancer enhanced, 71.4 nTPM)
- PAGE5: (cancer enhanced, 105.2 nTPM)
- PATE4: (cancer enhanced, 1.6 nTPM)
- PAX8: (group enriched, 75.1 nTPM)
- PCDHA1 (protocadherin alpha 1): (cancer enhanced, 4.0 nTPM)
- PCDHA10: (cancer enhanced, 8.4 nTPM)
- PCP4L1: (cancer enhanced, 3.3 nTPM)
- PCSK1: (cancer enhanced, 74.8 nTPM)
- PCSK2 (proprotein convertase subtilisin/kexin type 2): (cancer enhanced, 12.7 nTPM)
- PDE1A: (cancer enhanced, 5.4 nTPM)
- PDGFRA (platelet derived growth factor receptor alpha): (cancer enhanced, 38.5 nTPM)
- PDPN: (cancer enhanced, 97.5 nTPM)
- PEAR1: (cancer enhanced, 9.4 nTPM)
- PERCC1: (cancer enhanced, 17.1 nTPM)
- PF4V1: (cancer enhanced, 1.2 nTPM)
- PGAM2: (cancer enhanced, 14.5 nTPM)
- PLPP3: (cancer enhanced, 65.5 nTPM)
- PPP1R1C: (group enriched, 13.2 nTPM)
- PRDM9: (cancer enhanced, 3.7 nTPM)
- PRMT8: (cancer enhanced, 1.4 nTPM)
- PRRG3: (group enriched, 1.5 nTPM)
- PSG1: (cancer enhanced, 173.3 nTPM)
- PSG3: (cancer enhanced, 3.1 nTPM)
- PTPRN: (cancer enhanced, 38.6 nTPM)
- PTPRN2: (cancer enhanced, 34.0 nTPM)
- RET: (group enriched, 31.6 nTPM)
- RFX8: (cancer enhanced, 3.7 nTPM)
- RGS4: (group enriched, 117.9 nTPM)
- RNF17: (cancer enhanced, 2.0 nTPM)
- RSPO4 (R-spondin 4): (cancer enhanced, 8.8 nTPM)
- RYR2: (cancer enhanced, 4.1 nTPM)
- SCG3: (group enriched, 100.9 nTPM)
- SCG5: (cancer enriched, 101.8 nTPM)
- SCGN: (group enriched, 7.0 nTPM)
- SCN1B: (cancer enhanced, 23.5 nTPM)
- SCNN1B: (group enriched, 9.6 nTPM)
- SEMA3E: (cancer enhanced, 13.9 nTPM)
- SERPINI1: (cancer enhanced, 73.8 nTPM)
- SERTM1 (serine rich and transmembrane domain containing 1): (group enriched, 2.0 nTPM)
- SEZ6: (cancer enhanced, 21.0 nTPM)
- SFTPB: (cancer enhanced, 19.2 nTPM)
- SHISA6: (cancer enhanced, 1.9 nTPM)
- SIGLEC15: (cancer enhanced, 12.9 nTPM)
- SIRPB1: (cancer enhanced, 23.3 nTPM)
- SIRPD: (cancer enhanced, 1.2 nTPM)
- SIRPG: (cancer enhanced, 4.2 nTPM)
- SLC14A1: (cancer enhanced, 34.9 nTPM)
- SLC6A12: (group enriched, 2.3 nTPM)
- SLC8A2: (cancer enhanced, 4.1 nTPM)
- SLCO2A1: (cancer enhanced, 14.2 nTPM)
- SLIT1: (cancer enhanced, 8.6 nTPM)
- SLITRK4: (cancer enhanced, 2.3 nTPM)
- SMIM32: (cancer enhanced, 2.6 nTPM)
- SMR3B: (cancer enriched, 44.3 nTPM)
- SNTG1: (cancer enhanced, 2.1 nTPM)
- SNTG2: (cancer enhanced, 1.2 nTPM)
- SPANXN1: (cancer enhanced, 1.0 nTPM)
- SPANXN3: (cancer enhanced, 2.7 nTPM)
- SPOCK1: (cancer enhanced, 129.8 nTPM)
- SST: (group enriched, 489.5 nTPM)
- ST6GALNAC3 (ST6 N-acetylgalactosaminide alpha-2,6-sialyltransferase 3): (group enriched, 3.6 nTPM)
- ST8SIA3: (cancer enhanced, 4.1 nTPM)
- SULF1: (cancer enhanced, 65.3 nTPM)
- SYT2: (cancer enriched, 8.4 nTPM)
- TAF7L: (cancer enhanced, 5.1 nTPM)
- TDRD10: (cancer enhanced, 2.2 nTPM)
- TDRD9: (cancer enhanced, 7.7 nTPM)
- TFPI2: (cancer enhanced, 919.6 nTPM)
- TG: (cancer enriched, 16.6 nTPM)
- THY1: (cancer enhanced, 259.2 nTPM)
- TIE1: (group enriched, 28.7 nTPM)
- TMEM119: (cancer enhanced, 27.8 nTPM)
- TMEM132D: (cancer enhanced, 1.8 nTPM)
- TMEM233: (group enriched, 4.7 nTPM)
- TNFRSF4: (group enriched, 10.2 nTPM)
- TNFSF11 (TNF superfamily member 11): (cancer enhanced, 1.7 nTPM)
- TNR: (cancer enhanced, 3.7 nTPM)
- TPO (thyroid peroxidase): (group enriched, 6.1 nTPM)
- TRAJ23: (cancer enhanced, 2.9 nTPM)
- TRPC4: (cancer enhanced, 9.8 nTPM)
- TUBA3E: (cancer enhanced, 1.0 nTPM)
- UBD: (cancer enhanced, 44.3 nTPM)
- UCN3: (group enriched, 3.2 nTPM)
- UNC5D: (cancer enhanced, 3.0 nTPM)
- UNC79: (cancer enhanced, 2.5 nTPM)
- VCAM1: (cancer enhanced, 43.7 nTPM)
- VNN1: (cancer enhanced, 9.6 nTPM)
- VSTM2A: (group enriched, 5.5 nTPM)
- ZCCHC12 (zinc finger CCHC-type containing 12): (cancer enhanced, 5.7 nTPM)
- ZNF385D: (cancer enhanced, 1.8 nTPM)
- ZNF541: (cancer enhanced, 1.2 nTPM)
